Organism: Caenorhabditis elegans
Source: Gene Ontology annotations
Aspect: cellular component
Evidence codes: IBA biological aspect of ancestor; IDA direct assay; IEA electronic annotation; IPI physical interaction; NAS non-traceable author statement

Genes annotated directly (7):
- daf-41 (Co-chaperone protein daf-41): part of, IPI PMID:20880838
- sti-1 (Stress-induced-phosphoprotein 1): part of, IPI PMID:20880838
- aha-1 (Aryl hydrocarbon receptor nuclear translocator homolog): part of, IDA PMID:20880838
- ccdc-47 (PAT complex subunit CCDC47): part of, IBA
- cdc-37: part of, IDA PMID:20880838; NAS PMID:20880838
- pph-5 (Serine/threonine specific protein phosphatases domain-containing protein;Serine/threonine-protein phosphatase 5): part of, NAS PMID:20880838
- hsp-90 (Heat shock protein 90): part of, IDA PMID:20880838; IPI PMID:20880838; NAS PMID:20880838; IEA

Further genes annotated to more specific terms (10):
hsp-70, cct-2, cct-8, cct-5, cct-6, cct-7, K07E8.6, cct-3, cct-4, cct-1

GO term: protein folding chaperone complex
A protein complex required for the non-covalent folding or unfolding, maturation, stabilization or assembly or disassembly of macromolecular structures. Usually active during or immediately after completion of translation. Many chaperone complexes contain heat shock proteins.
Identifier: GO:0101031
Parent terms: is a intracellular protein-containing complex
Child terms with annotated genes: chaperonin-containing T-complex (9); HSP90-CDC37 chaperone complex (3)
